cellular senescence
Sus scrofa, Gene Ontology annotations

A cell aging process stimulated in response to cellular stress, whereby normal cells lose the ability to divide through irreversible cell cycle arrest.

Identifier: GO:0090398
Parent terms: is a cellular process; part of cellular response to stress
Child terms with annotated genes: stress-induced premature senescence (4); oncogene-induced cell senescence (2)
Aspect: biological process
Evidence codes: IBA biological aspect of ancestor; IEA electronic annotation; ISS sequence or structural similarity

Genes annotated directly (5):
- ECRG4 (ECRG4 augurin precursor): involved in, IBA
- HRAS (HRas proto-oncogene, GTPase): involved in, IBA
- ID2 (inhibitor of DNA binding 2): involved in, ISS; IEA
- LMNA (lamin A/C): acts upstream of or within positive effect, ISS
- TP53 (tumor protein p53): involved in, ISS

Genes annotated directly: involved in, IEA (10):
CDKN2A, SRF, MAP2K1, CALR, SMC6, WRN, CDKN1A, PML, NPM1, NSMCE2

Further genes annotated to more specific terms (5):
- PLA2R1 (phospholipase A2 receptor 1)
- WNT16 (Wnt family member 16)
- MAPK14 (mitogen-activated protein kinase 14)
- MAPKAPK5 (MAPK activated protein kinase 5)
- HMGA2 (high mobility group AT-hook 2)
